Organism: Homo sapiens
Source: Harmonizome dataset ENCODE Histone Modification Site Profiles (part 2 of 2)
Set type: histone modification site profile
Association: gene-histone modification site profile associations by modification of histone near gene in cell line
Measurement: histone DNA-binding by ChIP-seq

Genes, continued:
MRPL46, MRPL49, MRPL52, MRPL53, MRPL54, MRPL58, MRPL9, MRPS10, MRPS11, MRPS15, MRPS17, MRPS24, MRPS25, MRPS26, MRPS31, MRPS7, MRS2, MRTO4, MSANTD3-TMEFF1, MSH3, MSL3, MSRB1, MSRB2, MST1, MST1R,
MSTO1, MSX1, MSX2, MT1X, MT2A, MTA3, MTCL3, MTCP1, MTERF2, MTFP1, MTHFR, MTHFSD, MTIF2, MTIF3, MTMR11, MTMR14, MTO1, MTOR, MTRES1, MTRF1, MTRNR2L2, MTRNR2L3, MTTP, MTX1, MTX3,
MUM1, MUS81, MUTYH, MVD, MVK, MXD4, MYCBP, MYDGF, MYG1, MYH7B, MYL6B, MYORG, MYPOP, MYRF-AS1, MYSM1, MZF1, MZT2A, N4BP2, NAA38, NAA80, NAAA, NABP2, NADSYN1, NAGK, NAGLU,
NARF, NAT14, NAT9, NBPF10, NBPF15, NBPF3, NBR1, NBR2, NCKAP5L, NDE1, NDOR1, NDRG3, NDUFA12, NDUFA13, NDUFA3, NDUFA5, NDUFA6, NDUFA7, NDUFAF1, NDUFAF8, NDUFB2, NDUFB7, NDUFB8, NDUFS7, NDUFV1,
NEBL, NECAB3, NEDD4, NEIL2, NEK1, NEK3, NEK4, NELFB, NEMP1, NEMP2, NEU3, NEURL2, NEURL4, NEXN, NFATC2, NFATC2IP, NFKBIA, NFKBIB, NFKBIL1, NFKBIZ, NFRKB, NFU1, NHERF1, NHLRC1, NHLRC2,
NICN1, NICOL1, NIPA2, NIPAL3, NIPAL4, NIPSNAP1, NIPSNAP3A, NIT1, NIT2, NKAIN3, NKAP, NKAPD1, NKAPP1, NKX2-5, NKX3-1, NLRP2, NME4, NME6, NMNAT1, NMRK1, NNAT, NNT, NOC4L, NOL12, NOL3,
NOL9, NOMO2, NOP16, NOTCH2, NOVA1, NOXA1, NPC2, NPDC1, NPHP3, NPHP3-ACAD11, NPHP3-AS1, NPHP4, NPRL2, NPTXR, NQO2, NR1D1, NR1H3, NR2C2AP, NRARP, NRBP2, NRG2, NSDHL, NSL1, NSMCE3, NSMCE4A,
NSMF, NSUN5, NSUN5P2, NSUN6, NT5M, NTAN1, NTAQ1, NUB1, NUBP1, NUBPL, NUCB1, NUCB2, NUDT12, NUDT13, NUDT14, NUDT15, NUDT16, NUDT18, NUDT22, NUF2, NUFIP1, NUP107, NUP188, NUP62CL, NUP85,
NUPR1, NXNL2, OAS1, OAS3, OAZ3, OBSL1, ODAD3, ODAD4, ODF2, ODF2L, OFD1, OGFR, OGG1, OLMALINC, OMA1, OPHN1, OPRL1, OPTN, ORAI2, ORC1, ORC2, ORMDL1, ORMDL3, OS9, OSBPL1A,
OSGEP, OSGEPL1, OSR1, OSR2, OSTF1, OSTM1, OTUD1, OVCA2, OXNAD1, P2RX4, P2RX5, P2RX5-TAX1BP3, P3H1, P3H3, PA2G4, PA2G4P4, PACC1, PAFAH2, PALM2AKAP2, PAN2, PANK2, PAQR3, PAQR9, PARD3B, PARD6A,
PARP14, PARP16, PARP9, PARS2, PART1, PASK, PAXBP1-AS1, PAXX, PBX2, PCBP1, PCBP1-AS1, PCCB, PCDHAC2, PCED1A, PCED1B, PCGF1, PCGF2, PCGF6, PCIF1, PCK2, PCMTD2, PCNX3, PCOTH, PCSK1N, PCSK7,
PCYOX1, PCYOX1L, PDCD11, PDCL3, PDE4D, PDGFB, PDGFRL, PDHB, PDIK1L, PDK1, PDP1, PDP2, PDPK1, PDPR, PDSS2, PDXDC2P-NPIPB14P, PDZD7, PECR, PELI3, PEMT, PEPD, PER1, PET100, PET117, PEX1,
PEX10, PEX11A, PEX11B, PEX16, PEX26, PEX39, PEX6, PEX7, PFAS, PFDN2, PFKL, PFN4, PGAM1, PGAP6, PGBD1, PGLS, PGM2, PHB1, PHC1, PHETA1, PHF1, PHF7, PHF8, PHGDH, PHIP,
PHLDA2, PHLPP2, PHOSPHO2, PHOSPHO2-KLHL23, PHTF1, PI4K2B, PI4KA, PIAS3, PIDD1, PIGB, PIGG, PIGK, PIGM, PIGQ, PIGS, PIGU, PIGY, PIH1D1, PIH1D2, PIK3R2, PILRB, PIMREG, PIN1, PINK1, PIP4K2C,
PIP5K1C, PITPNM1, PKDCC, PKIG, PKN1, PKN2, PKN3, PKP3, PLA2G15, PLA2G6, PLAG1, PLAGL2, PLAU, PLAUR, PLBD2, PLCB3, PLEK2, PLEKHF1, PLEKHG2, PLEKHG4, PLGRKT, PLIN2, PLIN3, PLOD3, PLPBP,
PLPP1, PLPPR2, PLS1, PLSCR4, PMAIP1, PMEL, PMF1, PMF1-BGLAP, PML, PMS1, PMS2P1, PMS2P3, PMS2P5, PMVK, PNMA2, PNPLA4, PNPO, POC1A, PODNL1, POFUT1, POFUT2, POFUT4, POGLUT1, POGLUT3, POLA2,
POLB, POLDIP2, POLE, POLE3, POLH, POLL, POLM, POLR1D, POLR1H, POLR2G, POLR2H, POLR2I, POLR2J3, POLR2J4, POLR2K, POLR3A, POLR3F, POLR3G, POM121, POM121C, POMGNT2, POMZP3, POP4, POP7, POPDC1,
PORCN, POU6F1, PPAN, PPAN-P2RY11, PPARD, PPCS, PPDPF, PPIA, PPIE, PPIL2, PPIL6, PPM1F, PPOX, PPP1R13B, PPP1R2, PPP1R26, PPP1R27, PPP1R3B, PPP1R3D, PPP1R7, PPP2R1B, PPP2R3A, PPP2R5A, PPP6R1, PPWD1,
PRADC1, PRAF2, PRDM10, PRDM10-DT, PREB, PRELID2, PREPL, PRICKLE3, PRICKLE4, PRIM1, PRKAB2, PRKACA, PRKAR2A, PRKCD, PRKCQ, PRKCSH, PRKRIP1, PRMT3, PRMT9, PROCA1, PROCR, PROSER3, PRPF31, PRPF38A, PRPSAP1,
PRPSAP2, PRR14, PRTFDC1, PRUNE1, PRXL2A, PRXL2C, PSEN2, PSENEN, PSMA7, PSMB10, PSMB6, PSMC3, PSMD10, PSME2, PSME3IP1, PSMG3, PSRC1, PSTK, PTAR1, PTCD1, PTGES, PTGR2, PTGS2, PTMS, PTOV1,
PTPDC1, PTPN18, PTRH1, PUS7L, PXK, PXMP2, PXYLP1, PYROXD2, QPCTL, QTRT1, R3HDM4, RAB11FIP3, RAB15, RAB27A, RAB34, RAB36, RAB40C, RAB4B, RAB4B-EGLN2, RAB5B, RABAC1, RABEPK, RABGAP1, RABGGTA, RABL2B,
RAD51, RAD51B, RAD51D, RAD54L, RAD54L2, RALGAPA2, RAMAC, RANGAP1, RANGRF, RAPGEF2, RARG, RASL11A, RASSF4, RASSF6, RASSF9, RB1, RBBP4, RBBP9, RBFA, RBL2, RBM15B, RBM19, RBM20, RBM22, RBM38,
RBM42, RBM43, RBM45, RBM48, RBM8A, RBMX2, RBSN, RBX1, RCAN1, RCAN3, RCAN3AS, RCBTB2, RCC1L, RCN2, RDH10, REEP4, RELB, RELL2, RETREG2, RETSAT, REX1BD, RFC2, RFLNB, RFNG, RFT1,
RFX1, RFX5, RFXANK, RGL2, RGPD5, RGPD8, RGS19, RGS2, RHBDL2, RHOB, RHOBTB3, RHOD, RHOT2, RHOV, RHPN1, RHPN1-AS1, RILPL2, RIN1, RING1, RIPK2, RMDN3, RMND5A, RMND5B, RNASE4, RNASEH2A,
RNASEK, RNASEK-C17orf49, RNF103-CHMP3, RNF122, RNF123, RNF135, RNF138P1, RNF141, RNF185, RNF187, RNF207, RNF214, RNF215, RNF26, RNF31, RNF32, RNF32-DT, RNF41, RNF43, RNF5P1, RNFT1, RNH1, ROCK1P1, ROGDI, ROM1,
RPA2, RPAP1, RPAP2, RPGR, RPL10, RPL12, RPL18, RPL19, RPL22L1, RPL23A, RPL23AP53, RPL23AP64, RPL28, RPL35, RPL39L, RPL41, RPL8, RPL9, RPP25L, RPP40, RPS11, RPS12, RPS13, RPS2, RPS23,
RPS25, RPS26, RPS27A, RPS28, RPS4Y2, RPS6KA4, RPS6KA5, RPS6KB2, RPUSD1, RPUSD2, RPUSD3, RRAGC, RRN3, RRN3P1, RRN3P3, RRP12, RRP36, RRP7BP, RRP8, RRP9, RSPH3, RSPRY1, RTL8C, RTN3, RUSC1,
RUSF1, RUVBL2, RWDD4, RXFP4, RXYLT1, S100A2, S100A4, S100A5, S100P, S100PBP, S1PR5, SACK1G, SAMD1, SAMD11, SAMD9, SAMTOR, SAP130, SAP30, SAP30L, SAPCD2, SASH1, SASS6, SAT1, SAT2, SAXO2,
SAYSD1, SBDS, SBDSP1, SC5D, SCAI, SCAMP3, SCAND1, SCAND3, SCAP, SCARNA14, SCARNA15, SCARNA2, SCARNA9L, SCLY, SCML1, SCNM1, SCNN1A, SCO2, SCP2, SCRN2, SDF2L1, SDHA, SDHAF4, SDHAP1, SDHAP2,
SDHD, SDSL, SEC14L2, SEC14L4, SEC24C, SEC24D, SEC61A2, SEC61B, SEC63, SECISBP2, SECTM1, SELENOM, SELENOO, SELENOW, SEMA4D, SEMA4G, SENP2, SENP7, SEPHS2, SEPSECS, SEPTIN6, SEPTIN7P2, SERAC1, SERGEF, SERINC4,
SERINC5, SERPINB8, SERPINE1, SERTAD1, SESN1, SETD9, SETDB1, SETDB2, SETMAR, SF1, SF3A3, SF3B5, SFI1, SFN, SFR1, SFXN2, SFXN3, SFXN4, SGCD, SGF29, SGK2, SGK3, SGMS1, SGSH, SGTA,
SH2B1, SH2D3A, SH3BGR, SH3BGRL3, SHKBP1, SHLD1, SHLD2, SHMT1, SHPK, SHROOM1, SIAE, SIAH1, SIDT1, SIGMAR1, SIKE1, SIN3B, SIRT2, SIRT5, SIRT6, SIX5, SKP1, SLC10A3, SLC10A7, SLC12A9, SLC16A13,
SLC17A5, SLC18B1, SLC22A23, SLC25A12, SLC25A14, SLC25A16, SLC25A19, SLC25A20, SLC25A21, SLC25A30, SLC25A32, SLC25A33, SLC25A35, SLC25A39, SLC25A40, SLC25A46, SLC26A1, SLC26A11, SLC26A6, SLC27A2, SLC27A4, SLC29A2, SLC29A3, SLC2A3, SLC2A6,
SLC2A8, SLC30A4, SLC30A7, SLC35A1, SLC35A4, SLC35B1, SLC35D4, SLC35E3, SLC35E4, SLC35F5, SLC36A1, SLC37A4, SLC38A12, SLC38A6, SLC38A7, SLC38A9, SLC39A11, SLC39A13, SLC39A3, SLC39A8, SLC40A1, SLC46A1, SLC47A1, SLC49A3, SLC49A4,
SLC50A1, SLC52A2, SLC60A2, SLC66A1, SLC66A2, SLC66A3, SLC67A1-AS, SLC67A2, SLC71A2, SLC71A3P, SLC9A1, SLC9A3-OT1, SLC9A5, SLC9A6, SLC9A8, SLCO1B3, SLCO3A1, SLFN5, SLITRK6, SLU7, SMAGP, SMARCAL1, SMARCD1, SMCO4, SMCR8,
SMDT1, SMG8, SMG9, SMIM20, SMIM26, SMIM8, SMPD2, SMUG1, SMYD2, SNAP23, SNAP29, SNHG11, SNHG12, SNHG15, SNHG32, SNHG5, SNHG7, SNHG8, SNHG9, SNORA10, SNORA11B, SNORA16A, SNORA16B, SNORA17A, SNORA17B,
SNORA23, SNORA24, SNORA26, SNORA27, SNORA28, SNORA33, SNORA36A, SNORA44, SNORA47, SNORA50C, SNORA51, SNORA53, SNORA55, SNORA5B, SNORA5C, SNORA6, SNORA60, SNORA61, SNORA62, SNORA64, SNORA65, SNORA68, SNORA70, SNORA70D, SNORA71A,
SNORA71B, SNORA71E, SNORA72, SNORA78, SNORA80B, SNORA9, SNORD100, SNORD101, SNORD102, SNORD104, SNORD105, SNORD105B, SNORD108, SNORD117, SNORD126, SNORD12C, SNORD138, SNORD139, SNORD15B, SNORD16, SNORD18A, SNORD18B, SNORD18C, SNORD1A, SNORD1B,
SNORD21, SNORD32A, SNORD33, SNORD34, SNORD35A, SNORD35B, SNORD37, SNORD38A, SNORD38B, SNORD42B, SNORD44, SNORD45B, SNORD46, SNORD48, SNORD50A, SNORD50B, SNORD52, SNORD54, SNORD56, SNORD57, SNORD66, SNORD71, SNORD72, SNORD73A, SNORD74,
SNORD75, SNORD76, SNORD77, SNORD78, SNORD79, SNORD82, SNORD83A, SNORD83B, SNORD86, SNORD87, SNORD88A, SNORD88B, SNORD88C, SNORD93, SNORD98, SNORD99, SNPH, SNRNP35, SNRPD2, SNUPN, SNX15, SNX16, SNX19, SNX21, SNX30,
SOCS4, SORD, SOX15, SP2, SP9, SPA17, SPACA6, SPAG1, SPAG5, SPAG5-AS1, SPAG7, SPAG8, SPATA12, SPATA33, SPC24, SPC25, SPDEF, SPEF2, SPG11, SPHAR, SPHK2, SPIN2B, SPIRE1, SPNS1, SPOUT1,
SPPL2B, SPRYD4, SPSB2, SRGAP2B, SRGN, SRM, SRP14, SRP68, SRPX2, SRRD, SRSF8, SRY, SS18L1, SSC5D, SSNA1, SSR2, SSR4, ST3GAL3, ST3GAL4, ST6GALNAC4, ST6GALNAC6, ST8SIA4, STAG3L2, STARD4, STARD9,
STAT2, STAT6, STBD1, STC1, STEAP1, STK10, STK11IP, STK32C, STN1, STPG1, STRA13, STX12, STX17, STX4, STX8, STXBP1, STXBP2, STXBP4, SUGP1, SUGP2, SULT2B1, SUMF1, SUMO1P3, SUN2, SUOX,
SUPT20H, SUPT3H, SUPT4H1, SURF1, SUZ12P1, SVBP, SVIP, SWI5, SWSAP1, SWT1, SYDE1, SYF2, SYNC, SYNJ1, SYS1, SYS1-DBNDD2, SYT17, SYVN1, TACO1, TADA2A, TAF11, TAF12, TAF13, TAF5, TAF6,
TAF6L, TAF7, TAF8, TAGLN, TAMM41, TANGO2, TAOK3, TARS3, TAS2R20, TATDN3, TAX1BP3, TBC1D10A, TBC1D13, TBC1D17, TBC1D19, TBC1D2, TBC1D24, TBC1D25, TBC1D7, TBC1D8B, TBC1D9B, TBCB, TBCC, TBCCD1, TBCK,
TBK1, TBL3, TBX2, TCEAL1, TCEAL3, TCEAL8, TCEAL9, TCEANC, TCF21, TCHP, TCTN1, TEAD2, TEC, TECPR1, TECPR2, TEDC2, TEFM, TEKT4P2, TEN1, TEN1-CDK3, TEPSIN, TERC, TERT, TESK1, TEX22,
TEX261, TEX55, TEX9, TFDP2, TFIP11, TFPT, TGFB1I1, TGIF2, TGIF2-RAB5IF, THADA, THAP10, THAP3, THAP5, THAP7, THAP7-AS1, THAP8, THBS3, THG1L, THNSL1, THOC5, THOC6, THSD1, THSD1P1, THSD4, THYN1,
TICAM1, TIGD7, TIMM10B, TIMM13, TIMM23, TIMM29, TIMM44, TIMM8B, TIMP1, TIPE1, TIPIN, TIRAP, TLE5, TM4SF1, TM4SF18, TM4SF19, TM4SF19-DYNLT2B, TM4SF20, TM4SF4, TMC5, TMC7, TMED9, TMEM101, TMEM102, TMEM105,
TMEM106C, TMEM107, TMEM126B, TMEM128, TMEM132A, TMEM134, TMEM138, TMEM144, TMEM147, TMEM14A, TMEM160, TMEM161A, TMEM167A, TMEM167B, TMEM169, TMEM17, TMEM177, TMEM179B, TMEM184A, TMEM185B, TMEM190, TMEM192, TMEM203, TMEM205, TMEM208,
TMEM209, TMEM214, TMEM218, TMEM219, TMEM223, TMEM234, TMEM237, TMEM250, TMEM253, TMEM256, TMEM256-PLSCR3, TMEM268, TMEM35B, TMEM41A, TMEM42, TMEM43, TMEM44, TMEM50B, TMEM62, TMEM67, TMEM72-AS1, TMEM86B, TMEM9, TMEM94, TMEM95,
TMEM98, TMSB4X, TMT1B, TMUB2, TMX4, TNFAIP1, TNFRSF12A, TNFSF9, TNRC6B, TOB2P1, TOE1, TOMM40L, TOMM6, TOP1MT, TOP3A, TOP3B, TOR1A, TOR1AIP1, TOR2A, TP53, TP53INP1, TP53TG1, TP63, TPCN1, TPGS1,
TPMT, TPP1, TPRG1L, TPRKB, TPRN, TPST1, TPST2, TRADD, TRAIP, TRAPPC1, TRAPPC11, TRAPPC13, TRAPPC2, TRAPPC2B, TRAPPC2L, TRAPPC4, TRAPPC5, TRAPPC6A, TRAPPC6B, TRAPPC9, TRIM14, TRIM16, TRIM21, TRIM23, TRIM3,
TRIM38, TRIM41, TRIM46, TRIM5, TRIM68, TRIM7, TRIML2, TRIP6, TRIQK, TRMT10A, TRMT10B, TRMT13, TRMT1L, TRMT2B, TRMT5, TRNAU1AP, TRPM4, TRPT1, TRUB2, TSEN54, TSGA10, TSKU, TSNARE1, TSPAN6, TSPAN9,
TSPYL2, TSPYL4, TSSK6, TTBK2, TTC12, TTC13, TTC14, TTC16, TTC28, TTC31, TTC38, TTC9, TTF1, TTF2, TTI2, TTLL11, TTLL12, TTPAL, TTTY14, TUBA1A, TUBA1B, TUBB2A, TUBB4B, TUBE1, TUBG2,
TUBGCP4, TUBGCP6, TUFM, TULP3, TUSC1, TUSC2, TVP23B, TWSG1, TXN2, TXNDC12, TXNL1, TXNL4B, TXNRD3, TYK2, TYMP, TYMS, TYMSOS, TYRO3P, TYW1, TYW1B, TYW3, U2AF1L4, UBA1, UBA52, UBB,
UBC, UBE2A, UBE2D4, UBE3D, UBIAD1, UBL4A, UBL5, UBL7, UBR4, UBR7, UBTF, UBXN2A, UBXN6, UCHL3, UCK1, UFC1, UFL1, UFSP2, UGGT2, UGT1A1, UGT1A6, ULK2, ULK3, ULK4, UNC119,
UNC13B, UNC50, UPF3A, UPF3B, UPK3B, UQCC1, UQCC3, UQCC6, UQCR10, UQCRB, UQCRH, URB1, URB1-DT, URGCP, UROD, USF1, USF2, USP18, USP20, USP21, USP27X, USP28, USP30, USP35, USP43,
USP5, UTRN, UXT, VAMP2, VAMP4, VCF2, VEGFB, VMA12, VMA22, VPS11, VPS13B, VPS13C, VPS13D, VPS16, VPS18, VPS25, VPS33A, VPS39, VPS41, VPS45, VPS53, VSIG10, VSIG10L, VSIR, VTI1A,
VTI1B, WARS1, WARS2, WASF1, WASH2P, WASHC3, WBP1, WBP1L, WBP2, WDHD1, WDPCP, WDR13, WDR17, WDR18, WDR19, WDR24, WDR25, WDR31, WDR37, WDR45, WDR47, WDR54, WDR62, WDR70, WDR76,
WDR77, WDR81, WDR83, WDR83OS, WDR90, WDR91, WDR93, WDSUB1, WDTC1, WFDC3, WHAMMP3, WRAP53, WRAP73, WT1, WT1-AS, WWOX, XAB2, XPO5, XRCC4, XRN1, XYLT2, YAE1, YARS1, YIF1A, YIPF1,
YIPF2, YJU2, YJU2B, YRDC, ZBTB18, ZBTB20, ZBTB3, ZBTB37, ZBTB45, ZBTB48, ZBTB49, ZC2HC1A, ZC3H10, ZC3H12A, ZC3H6, ZC3HC1, ZCCHC24, ZDBF2, ZDHHC1, ZDHHC12, ZDHHC14, ZDHHC21, ZDHHC24, ZDHHC4, ZER1,
ZFAS1, ZFHX2, ZFP14, ZFP41, ZFP62, ZFP64, ZFP82, ZFP90, ZFTRAF1, ZFYVE26, ZGRF1, ZIC5, ZKSCAN4, ZMAT5, ZMYM6, ZMYND12, ZNF101, ZNF136, ZNF14, ZNF140, ZNF155, ZNF16, ZNF160, ZNF17, ZNF175,
ZNF18, ZNF181, ZNF197, ZNF205, ZNF211, ZNF22, ZNF22-AS1, ZNF222, ZNF224, ZNF225, ZNF226, ZNF227, ZNF229, ZNF23, ZNF230, ZNF234, ZNF235, ZNF25, ZNF252P, ZNF252P-AS1, ZNF256, ZNF264, ZNF268, ZNF274, ZNF280B,
ZNF283, ZNF287, ZNF30, ZNF302, ZNF304, ZNF318, ZNF324, ZNF329, ZNF331, ZNF33A, ZNF33B, ZNF34, ZNF341, ZNF343, ZNF35, ZNF354B, ZNF37A, ZNF37BP, ZNF383, ZNF394, ZNF397, ZNF398, ZNF408, ZNF414, ZNF416,
ZNF417, ZNF419, ZNF420, ZNF425, ZNF43, ZNF430, ZNF431, ZNF438, ZNF446, ZNF45, ZNF48, ZNF483, ZNF487, ZNF488, ZNF490, ZNF497, ZNF500, ZNF503-AS2, ZNF517, ZNF524, ZNF527, ZNF530, ZNF542P, ZNF543, ZNF544,
ZNF547, ZNF548, ZNF549, ZNF552, ZNF557, ZNF561, ZNF564, ZNF567, ZNF568, ZNF573, ZNF579, ZNF583, ZNF585B, ZNF587, ZNF593, ZNF594, ZNF596, ZNF606, ZNF607, ZNF608, ZNF614, ZNF615, ZNF619, ZNF620, ZNF621,
ZNF624, ZNF627, ZNF653, ZNF669, ZNF670, ZNF670-ZNF695, ZNF672, ZNF684, ZNF688, ZNF689, ZNF691, ZNF696, ZNF697, ZNF70, ZNF703, ZNF708, ZNF714, ZNF717, ZNF721, ZNF74, ZNF747, ZNF75A, ZNF761, ZNF764, ZNF765,
ZNF768, ZNF771, ZNF773, ZNF775, ZNF778, ZNF780B, ZNF783, ZNF784, ZNF786, ZNF791, ZNF792, ZNF799, ZNF81, ZNF823, ZNF829, ZNF830, ZNF837, ZNF839, ZNF841, ZNF862, ZNF875, ZNFX1, ZNG1B, ZNG1C, ZNG1E,
ZNHIT1, ZNRF2P2, ZP3, ZPR1, ZRSR2, ZSCAN12, ZSCAN20, ZSCAN21, ZSCAN29, ZSCAN31, ZSCAN9, ZSWIM1, ZSWIM3, ZSWIM4, ZW10, ZXDA, ZYG11A, ZYG11B

Set: H3K79me2_A549_hg19_2
